GOBP_VASCULAR_ENDOTHELIAL_CELL_PROLIFERATION
Homo sapiens, MSigDB 2026.2.Hs, GO biological process

vascular endothelial cell proliferation

Exact source: GO:0101023

Members (47):
- MIR27A (microRNA 27a)
- SIRT6 (sirtuin 6)
- MIR499A (microRNA 499a)
- MIR133B (microRNA 133b)
- MIR329-1 (microRNA 329-1)
- MIR495 (microRNA 495)
- MIR30B (microRNA 30b)
- SLC39A9 (solute carrier family 39 member 9)
- MIR424 (microRNA 424)
- CCL2 (C-C motif chemokine ligand 2)
- ADAM17 (ADAM metallopeptidase domain 17)
- COL4A3 (collagen type IV alpha 3 chain)
- MIR503 (microRNA 503)
- ITGA4 (integrin subunit alpha 4)
- MIR30E (microRNA 30e)
- AKT3 (AKT serine/threonine kinase 3)
- FGF2 (fibroblast growth factor 2)
- MIR487B (microRNA 487b)
- TGFBR1 (transforming growth factor beta receptor 1)
- MIR129-1 (microRNA 129-1)
- FLT1 (fms related receptor tyrosine kinase 1)
- MIR130A (microRNA 130a)
- MIR21 (microRNA 21)
- SP1 (Sp1 transcription factor)
- MIR34A (microRNA 34a)
- MIR492 (microRNA 492)
- GHSR (growth hormone secretagogue receptor)
- MEF2C (myocyte enhancer factor 2C)
- MIR29C (microRNA 29c)
- MIR15B (microRNA 15b)
- MIR126 (microRNA 126)
- PPARG (peroxisome proliferator activated receptor gamma)
- PLCG1 (phospholipase C gamma 1)
- MIR152 (microRNA 152)
- MIR20B (microRNA 20b)
- HMGB1 (high mobility group box 1)
- MIR24-1 (microRNA 24-1)
- FGFR1 (fibroblast growth factor receptor 1)
- MIR193A (microRNA 193a)
- MIR29A (microRNA 29a)
- GHRL (ghrelin and obestatin prepropeptide)
- APLN (apelin)
- MIR98 (microRNA 98)
- MIR132 (microRNA 132)
- PDPK1 (3-phosphoinositide dependent protein kinase 1)
- MDK (midkine)
- MIR135B (microRNA 135b)
